HS2ST1 (Homo sapiens): relations recorded in curated interaction databases

HS2ST1 interacts with ABCB8 (BioGRID) [PMID 33961781]; ACAD10 (BioGRID) [PMID 33961781]; ADRB2 (IntAct/BioGRID) [PMID 28298427]; AGPAT5 (BioGRID) [PMID 33961781]; AMFR (BioGRID) [PMID 32614325]; APP (IntAct/BioGRID) [PMID 28514442]; ASIC2 (BioGRID) [PMID 33961781]; ATP12A (IntAct/BioGRID) [PMID 26186194, 28514442, 33961781]; ATP1A3 (BioGRID) [PMID 33961781]; ATP2A1 (BioGRID) [PMID 33961781]; ATP2A3 (BioGRID) [PMID 33961781]; BRI3BP (BioGRID) [PMID 33961781]; C9orf78 (BioGRID) [PMID 35241646]; CANX (BioGRID) [PMID 35271311]; CAPZB (BioGRID) [PMID 35271311]; CCNF (BioGRID) [PMID 36114006]; CD3E (BioGRID) [PMID 33961781]; CDS2 (BioGRID) [PMID 33961781]; CFH (BioGRID) [PMID 34943047]; CHRNA9 (BioGRID) [PMID 26186194]; CKAP4 (IntAct/BioGRID) [PMID 26186194, 28514442, 33961781]; CSPG5 (BioGRID) [PMID 33961781]; CUL3 (BioGRID) [PMID 35563538]; CYFIP2 (BioGRID) [PMID 33961781]; DCAF6 (BioGRID) [PMID 33961781].
HS2ST1 interacts with DDRGK1 (BioGRID) [PMID 32807901]; DENND11 (BioGRID) [PMID 33961781]; DIAPH3 (IntAct/BioGRID) [PMID 26186194, 28514442, 33961781]; DNAJA1 (BioGRID) [PMID 35271311]; DNAJC11 (BioGRID) [PMID 33961781]; DPY19L1 (BioGRID) [PMID 33961781]; DYM (IntAct/BioGRID) [PMID 26186194, 28514442, 33961781]; EPHX4 (BioGRID) [PMID 33961781]; ERGIC1 (BioGRID) [PMID 33961781]; ERGIC3 (BioGRID) [PMID 33961781]; ERMP1 (BioGRID) [PMID 33961781]; ESR2 (BioGRID) [PMID 29509190]; FOXA1 (BioGRID) [PMID 30572598]; FPR2 (BioGRID) [PMID 33961781]; FUT1 (BioGRID) [PMID 33961781]; GIPC1 (IntAct) [PMID 32814053]; GPAA1 (BioGRID) [PMID 33961781]; GPR182 (BioGRID) [PMID 33961781]; GPRC5B (BioGRID) [PMID 33961781]; HDAC6 (BioGRID) [PMID 35676659]; HEATR1 (BioGRID) [PMID 33961781]; HLA-A (IntAct/BioGRID) [PMID 26186194, 28514442]; HLA-G (BioGRID) [PMID 33961781]; HNRNPL (BioGRID) [PMID 28611215]; HSCB (IntAct/BioGRID) [PMID 28380382].
HS2ST1 interacts with IFITM1 (BioGRID) [PMID 34709727]; ITGA7 (BioGRID) [PMID 33961781]; KLK6 (IntAct) [PMID 32814053]; LMBR1L (BioGRID) [PMID 31073040]; LMF1 (BioGRID) [PMID 33961781]; LRBA (BioGRID) [PMID 33961781]; MARCHF5 (BioGRID) [PMID 33961781]; MGST1 (BioGRID) [PMID 33961781]; MTCL3 (IntAct/BioGRID) [PMID 28514442]; NLGN2 (BioGRID) [PMID 33961781]; NMNAT3 (IntAct/BioGRID) [PMID 26186194, 28514442, 33961781]; NOMO1 (BioGRID) [PMID 33961781]; OCRL (IntAct) [PMID 25107275]; OGT (BioGRID) [PMID 32994395]; P2RX2 (IntAct/BioGRID) [PMID 28514442, 33961781]; P2RX4 (BioGRID) [PMID 26186194]; P2RY2 (BioGRID) [PMID 33961781]; PAM (BioGRID) [PMID 33961781]; PDE2A (BioGRID) [PMID 33087821]; PDPK1 (IntAct/BioGRID) [PMID 32707033]; PEX19 (IntAct/BioGRID) [PMID 26186194, 28514442, 33961781]; PGRMC2 (BioGRID) [PMID 33961781]; PIGK (BioGRID) [PMID 33961781]; PIGS (BioGRID) [PMID 33961781]; PIGT (BioGRID) [PMID 33961781].
HS2ST1 interacts with PIGU (BioGRID) [PMID 26186194]; PNMA6A (BioGRID) [PMID 33961781]; PON2 (BioGRID) [PMID 33961781]; PON3 (BioGRID) [PMID 33961781]; PRKN (BioGRID) [PMID 35256949, 35509820]; PTDSS2 (BioGRID) [PMID 33961781]; RAMP3 (BioGRID) [PMID 33961781]; RNF213 (BioGRID) [PMID 33961781]; SAAL1 (BioGRID) [PMID 33961781]; SCFD2 (BioGRID) [PMID 33961781]; SDF2L1 (BioGRID) [PMID 33961781]; SEC62 (BioGRID) [PMID 33961781]; SERINC2 (BioGRID) [PMID 33961781]; SLC5A3 (BioGRID) [PMID 33961781]; SLC7A1 (IntAct/BioGRID) [PMID 28514442, 33961781]; SLC7A11 (BioGRID) [PMID 33961781]; SPG7 (BioGRID) [PMID 33961781]; SPPL2B (BioGRID) [PMID 33961781]; SQSTM1 (BioGRID) [PMID 30581152]; STX5 (BioGRID) [PMID 35271311]; TBC1D23 (IntAct/BioGRID) [PMID 26186194, 28514442, 33961781]; TGOLN2 (BioGRID) [PMID 26186194, 35696571]; TLE3 (BioGRID) [PMID 37689310]; TMED10 (BioGRID) [PMID 35271311]; TMEM184A (BioGRID) [PMID 33961781].
HS2ST1 interacts with TMEM258 (BioGRID) [PMID 26472760]; TMX3 (BioGRID) [PMID 33961781]; TNFSF14 (BioGRID) [PMID 33961781]; TRIM25 (BioGRID) [PMID 29117863]; TRIM67 (BioGRID) [PMID 36215168]; TSPAN17 (BioGRID) [PMID 26186194, 33961781]; USE1 (BioGRID) [PMID 33961781]; USP9Y (IntAct/BioGRID) [PMID 28514442]; UXS1 (IntAct/BioGRID) [PMID 28514442, 33961781]; VAC14 (BioGRID) [PMID 33961781]; VPS35 (BioGRID) [PMID 35271311]; YIPF5 (BioGRID) [PMID 35271311]; ZRANB1 (BioGRID) [PMID 35944360].